# THALAMUS

Organism: Homo sapiens
Source: Enrichr library TISSUES Experimental 2025
Set type: genes or proteins expressed in a tissue or cell type
Resource: https://tissues.jensenlab.org/Search

Genes (832):
A2M, AARS1, AARS2, ABAT, ABHD17A, ABLIM1, ACADVL, ACD, ACTR10, ACTR1A, ADAR, ADD1, ADD3, AGAP3, AGPAT1, AGXT, AHCYL1, AHSA1, AKAP11, AKR1B1, ALDH2, ALDOC, ANAPC11, ANK2, ANK3,
ANP32B, ANXA5, ANXA6, AP2A1, AP2M1, AP2S1, APLP1, APLP2, APMAP, APOD, APP, ARCN1, ARF3, ARGLU1, ARHGAP21, ARL6IP1, ARL6IP4, ARL6IP5, ARL8B, ARNT2, ARPC2, ARPC4-TTLL3, ARPP19, ARV1, ARVCF,
ASNS, ATF4, ATP1A2, ATP1A3, ATP1B2, ATP1B3, ATP2A2, ATP5F1A, ATP5F1B, ATP5F1D, ATP5F1E, ATP5MC3, ATP5MF, ATP5MJ, ATP5MK, ATP5PB, ATP5PD, ATP5PF, ATP5PO, ATP6AP1, ATP6AP2, ATP6V0B, ATP6V0C, ATP6V0D1, ATP6V0E2,
ATP6V1A, ATP6V1B2, ATP6V1D, ATP6V1F, ATP6V1G2, ATP6V1H, ATXN10, B2M, B4GAT1, BAALC, BACE1, BASP1, BCAS1, BEX2, BEX3, BEX4, BLCAP, BPHL, BPNT1, BTBD1, BTBD3, CA2, CALM1, CALM2, CALM3,
CALR, CAMK2N1, CAMK2N2, CANX, CAPNS1, CARNS1, CCDC85B, CCDC92, CCT3, CCT4, CCT5, CCT7, CD63, CD74, CD81, CD9, CD99, CDIPT, CDK2AP1, CDKN1B, CELF3, CHGA, CHN1, CIRBP, CKB,
CKMT1A, CKMT1B, CLDN15, CLDND1, CLIP3, CLSTN1, CLTA, CLTC, CLU, CNBP, CNDP1, CNDP2, CNTNAP1, COPS7A, COX4I1, COX5A, COX5B, COX6A1, COX6B1, COX6C, COX7A2, COX7A2L, COX7B, COX8A, COXFA4,
CPE, CRH, CRMP1, CRYAB, CS, CSNK2B, CSRP1, CST1, CST3, CSTB, CUTA, CXXC1, CYB5R3, CYCS, CYFIP2, CYP46A1, DAAM2, DAD1, DBNDD2, DCTN2, DCTN3, DCTN6, DDAH1, DDOST, DDR1,
DDX1, DDX17, DDX24, DDX39B, DDX5, DENND5A, DKK3, DNAAF3, DNAJA1, DNAJC5, DNAJC6, DNER, DNM1, DNM3, DPYSL2, DSTN, DUSP12, DYNC1H1, DYNC1I2, DYNC1LI2, DYNC2I2, DYNLL1, DYNLRB1, DYNLT3, ECHS1,
EDF1, EEF1A2, EEF1B2, EEF2, EEIG1, EFHD1, EHD3, EIF1, EIF1B, EIF3CL, EIF3F, EIF3H, EIF3K, EIF3L, EIF4A2, EIF4A3, EIF4G2, EIF4H, ELMO1, ELOB, EMC7, EML6, ENO1, ENO2, ENPP2,
ENSA, EPB41L3, EPHX1, EPS15, ERH, ERP29, ETFB, ETNPPL, EVI2A, EVL, FA2H, FAIM2, FAM107A, FAM133A, FAM171A1, FARSB, FAU, FBXO9, FDFT1, FKBP1C, FKBP2, FMNL2, FNTA, FOXO4, FTH1,
FUNDC1, FUS, GABARAP, GABARAPL2, GABBR1, GABBR2, GANAB, GAP43, GARS1, GCSH, GDE1, GDI1, GDI2, GET4, GFAP, GGACT, GHITM, GIPC1, GJA1, GLO1, GLRX5, GLUL, GNB1, GNG3, GOLGA7,
GOLT1A, GPM6A, GPM6B, GPR37, GPRASP1, GPRC5B, GPX4, GRHPR, GRID2, GRINA, GRTP1, GSN, GSTA4, GSTO1, GSTP1, GTF2I, H2AZ1, H3-3B, H3-5, HADHB, HAGH, HAX1, HDAC1, HDAC7, HIGD1A,
HINT1, HNRNPA2B1, HNRNPH2, HNRNPK, HPCAL1, HSBP1, HSD17B12, HSP90AA1, HSP90AB1, HSP90B1, HSPA12A, HSPA1A, HSPA1B, HSPA2, HSPA5, HSPA8, HSPA9, HSPB1, HSPB8, HSPD1, HSPH1, HTN3, HTRA1, HYOU1, IGFBP7,
INA, INO80B, INPP5A, INPP5F, IPO13, ISCU, ITGAV, ITM2A, ITM2B, ITPK1, ITPKB, JAK1, JTB, JUND, KIF23, KIF5C, KLC1, KMT5C, LAMTOR1, LAMTOR5, LANCL1, LAPTM4A, LAPTM4B, LARP1, LASP1,
LDHA, LGALS1, LILRA4, LMBRD1, LONP1, LRP11, LRRC47, LZTS1, MACF1, MAGED1, MAN2A2, MAP1B, MAP1LC3B, MAP4, MAP7D1, MAT2A, MDH2, MEA1, METTL9, MGLL, MGST3, MLF2, MOAP1, MOBP, MORF4L1,
MORF4L2, MPC1, MRFAP1, MRPL41, MRPL52, MT3, MTCH1, MXI1, MXRA7, MYH10, MYL12A, MYL12B, MYL6, MYL6B, MYO10, MYO18B, NAP1L3, NARS1, NCOA4, NDEL1, NDFIP1, NDRG1, NDRG2, NDRG3, NDRG4,
NDUFA1, NDUFA10, NDUFA12, NDUFA13, NDUFAB1, NDUFB1, NDUFB10, NDUFB11, NDUFB2, NDUFB4, NDUFB5, NDUFB8, NDUFB9, NDUFC1, NDUFC2, NDUFS2, NDUFS5, NDUFV1, NDUFV2, NEDD8, NEFH, NEFM, NELL2, NFE2L1, NGRN,
NISCH, NME2, NME7, NNAT, NOMO1, NONO, NOP10, NOP53, NPC2, NPM1, NPPC, NPTX2, NRCAM, NRGN, NRN1, NSA2, NSF, NSG2, NTRK2, NUP210L, OAT, OAZ1, OCIAD1, OFD1, OLA1,
OMG, OPALIN, OVOL3, P4HTM, PADI2, PAFAH1B1, PAGE3, PAPSS1, PAQR6, PARK7, PARP1, PCBP1, PCMT1, PCNP, PCP4, PCSK1N, PDZD9, PEA15, PEBP1, PEG3, PFDN5, PFKM, PFKP, PFN2, PGAM4,
PGK1, PGRMC1, PHB2, PI4KA, PINK1, PIP4K2A, PITPNA, PITPNB, PJA2, PJVK, PKM, PLAAT3, PLCD3, PLEKHA7, PLEKHB1, PLLP, PLP1, PLPP3, PMP2, PNMA1, POGZ, POLR2L, POLR3H, POMP, PON2,
PP2D1, PPA1, PPIB, PPP2CA, PPP2CB, PPP2R1A, PPP3CA, PPP3CB, PPT1, PRAM1, PRCP, PRDX1, PRDX2, PREPL, PRG2, PRH2, PRICKLE4, PRKACB, PRKAR1A, PRXL2B, PSMA6, PSMB1, PSMB3, PSMB4, PSMB5,
PSMB6, PSMB7, PSMC1, PSMC5, PSMD2, PSMD4, PSMD8, PTGES3, PTP4A2, PTPRZ1, PTTG1IP, PUF60, PVALB, PXMP2, QDPR, QKI, RAB1A, RAB1B, RAB23, RAB3A, RAB40B, RAB6A, RAB6B, RAB6C, RACK1,
RAN, RAP1GDS1, RASSF2, RBFOX2, REC114, REEP5, RETSAT, RGCC, RGS16, RHOA, RHOB, RIMS3, RING1, RNASE1, RNF11, RNF13, RNF187, RNPS1, ROMO1, RPH3A, RPL10A, RPL11, RPL14, RPL18A, RPL19,
RPL22, RPL23, RPL27, RPL27A, RPL28, RPL30, RPL32, RPL34, RPL35, RPL35A, RPL36A, RPL36AL, RPL37, RPL37A, RPL38, RPL39, RPL4, RPL5, RPL6, RPL8, RPL9, RPLP0, RPLP1, RPLP2, RPS11,
RPS13, RPS14, RPS15, RPS15A, RPS16, RPS18, RPS19, RPS21, RPS23, RPS24, RPS25, RPS26, RPS27A, RPS27L, RPS28, RPS29, RPS3, RPS3A, RPS4X, RPS5, RPS6, RPS7, RPS8, RPS9, RRAGA,
RSF1, RSPH10B, RTKN, RTN1, RTN3, RTN4, RUNDC3A, S100A10, S100A13, S100A9, S100B, SAP18, SARAF, SARS1, SCAND3, SCD, SCG2, SCG5, SCN1B, SCOC, SCRG1, SCRN1, SDCBP, SEC11C, SEC62,
SELENOW, SEPTIN2, SEPTIN4, SEPTIN7, SERF1A, SERINC1, SERINC3, SERPINE2, SERPINF1, SERPINI1, SET, SF3B2, SFTPA2, SGK1, SH3BGRL3, SH3GL2, SHTN1, SIRT2, SKP1, SLC12A5, SLC17A6, SLC1A3, SLC25A18, SLC25A3, SLC25A5,
SLC25A6, SLC35E2B, SLC38A1, SLC6A1, SLC6A17, SLC6A8, SLIRP, SMDT1, SMR3B, SNAP25, SNAP91, SNN, SNU13, SNX10, SNX22, SNX32, SOD1, SORL1, SPARC, SPARCL1, SPATA20, SPATA9, SPCS1, SPOCK1, SPOCK2,
SPTAN1, SPTBN1, SRMS, SRP14, SRP9, SRPK3, SRSF3, SRSF5, SRSF9, SSR4, ST13, STARD7, STATH, STMN2, STMN4, STXBP1, SUCLG1, SUN2, SV2A, SV2B, SYNGR3, SYT1, SYT4, TAGLN3, TAX1BP1,
TBCA, TBCB, TCEAL2, TCEAL4, TCEAL6, TCEAL7, TERF2IP, TEX35, TF, TFPT, THY1, TIMM22, TIMM8B, TIMMDC1, TKT, TLCD3B, TLE5, TM2D3, TMA7, TMEM130, TMEM254, TMEM59, TMSB10, TMSB4X, TMT1A,
TNFRSF21, TNPO2, TOMM20, TOMM40, TOMM7, TPI1, TPT1, TRIM37, TRIR, TSC22D1, TSC22D3, TSC22D4, TSPAN13, TSPAN3, TSPAN7, TTBK1, TTR, TTYH2, TUBA1A, TUBA4A, TUBB4A, TUFM, TXNL1, TXNL4A, UBA1,
UBA52, UBB, UBC, UBL3, UBL5, UCHL1, UFC1, UGP2, UQCR10, UQCRB, UQCRC1, UQCRFS1, UQCRH, UQCRQ, UROS, USP11, USP48, VAMP1, VAMP2, VBP1, VDAC2, VDAC3, VIM, VOPP1, VPS4A,
VPS52, VSNL1, VTA1, WASF3, WBP2, WDR45B, WDR55, WDR82, WDR83OS, WNK4, WNT3A, XPNPEP3, XRCC6, YARS1, YBX1, YPEL5, YWHAB, YWHAE, YWHAH, YWHAQ, YWHAZ, ZCCHC24, ZCRB1, ZFAND2B, ZFAND5,
ZFP57, ZIC1, ZMIZ1, ZNF146, ZNF28, ZNF365, ZNF786
